Organism: Homo sapiens
Source: CellMarker 2.0
Tissue: Epithelium
Condition: Clear-cell renal cell carcinoma

Marker genes (7):
- CD27 (CD27 molecule): experiment (PMID 32396851)
- CTLA4 (cytotoxic T-lymphocyte associated protein 4): reported as CTLA-4; experiment (PMID 32396851)
- HAVCR2 (hepatitis A virus cellular receptor 2): reported as TIM3; experiment (PMID 32396851)
- LAG3 (lymphocyte activating 3): experiment (PMID 32396851)
- PDCD1 (programmed cell death 1): reported as PD-1; experiment (PMID 32396851)
- TIGIT (T cell immunoreceptor with Ig and ITIM domains): experiment (PMID 32396851)
- TNFRSF9 (TNF receptor superfamily member 9): experiment (PMID 32396851)

Cell type: T cell, Epithelium, Clear-cell renal cell carcinoma
Cell Ontology: CL:0000084
Papers: Single-Cell Transcriptome Analysis Reveals Intratumoral Heterogeneity in ccRCC, which Results in Different Clinical Outcomes. Molecular therapy : the journal of the American Society of Gene Therapy 2020 (PMID 32396851)
